# tripeptide

Organism: Homo sapiens
Source: Harmonizome dataset GeneRIF Biological Term Annotations
Set type: biological term
Association: gene-biological term associations from literature-supported statements describing functions of genes
Measurement: association by literature curation

Genes (14):
- NOD1 (nucleotide binding oligomerization domain containing 1)
- OLR1 (oxidized low density lipoprotein receptor 1)
- CAV3 (caveolin 3)
- POMC (proopiomelanocortin)
- PEX5 (peroxisomal biogenesis factor 5)
- CXCL8 (C-X-C motif chemokine ligand 8)
- ASPM (assembly factor for spindle microtubules)
- IL3RA (interleukin 3 receptor subunit alpha)
- RIMKLB (ribosomal modification protein rimK like family member B)
- PGLYRP1 (peptidoglycan recognition protein 1)
- HEMK1 (HemK methyltransferase 1, mitochondrial release factors N(5)-glutamine)
- MC1R (melanocortin 1 receptor)
- ACE (angiotensin I converting enzyme)
- LYN (LYN proto-oncogene, Src family tyrosine kinase)
